Organism: Homo sapiens
Source: Enrichr library Rummagene kinases
Set type: gene sets mined from supplementary tables of open-access papers
Resource: https://rummagene.com/

Genes (42):
- NOS3 (nitric oxide synthase 3)
- SHC2 (SHC adaptor protein 2)
- NRP2 (neuropilin 2)
- NRAS (NRAS proto-oncogene, GTPase)
- PDGFC (platelet derived growth factor C)
- SPHK2 (sphingosine kinase 2)
- NFATC1 (nuclear factor of activated T cells 1)
- PIK3CG (phosphatidylinositol-4,5-bisphosphate 3-kinase catalytic subunit gamma)
- NFATC3 (nuclear factor of activated T cells 3)
- GAPDH (glyceraldehyde-3-phosphate dehydrogenase)
- MAPKAPK3 (MAPK activated protein kinase 3)
- PIK3CA (phosphatidylinositol-4,5-bisphosphate 3-kinase catalytic subunit alpha)
- ACTB (actin beta)
- RAC1 (Rac family small GTPase 1)
- VEGFA (vascular endothelial growth factor A)
- PXN (paxillin)
- MAPK14 (mitogen-activated protein kinase 14)
- SRC (SRC proto-oncogene, non-receptor tyrosine kinase)
- NFAT5 (nuclear factor of activated T cells 5)
- B2M (beta-2-microglobulin)
- NFATC2 (nuclear factor of activated T cells 2)
- PIK3CB (phosphatidylinositol-4,5-bisphosphate 3-kinase catalytic subunit beta)
- MAPKAPK2 (MAPK activated protein kinase 2)
- RPL13A (ribosomal protein L13a)
- VEGFB (vascular endothelial growth factor B)
- PIK3R1 (phosphoinositide-3-kinase regulatory subunit 1)
- PIK3CD (phosphatidylinositol-4,5-bisphosphate 3-kinase catalytic subunit delta)
- MAPK3 (mitogen-activated protein kinase 3)
- RAF1 (Raf-1 proto-oncogene, serine/threonine kinase)
- PTK2 (protein tyrosine kinase 2)
- RAC2 (Rac family small GTPase 2)
- NFATC4 (nuclear factor of activated T cells 4)
- HPRT1 (hypoxanthine phosphoribosyltransferase 1)
- SH2D2A (SH2 domain containing 2A)
- SPHK1 (sphingosine kinase 1)
- PTGS2 (prostaglandin-endoperoxide synthase 2)
- VEGFC (vascular endothelial growth factor C)
- PIK3R2 (phosphoinositide-3-kinase regulatory subunit 2)
- PGF (placental growth factor)
- MAPK13 (mitogen-activated protein kinase 13)
- NRP1 (neuropilin 1)
- PRKCG (protein kinase C gamma)

Gene set: PMC4167513-13104 2013 Article 3150.nxml--MAPK12 MAPK12
Study: PMC4167513
